Organism: Caenorhabditis elegans
Source: WormEnrichr library GO Biological Process AutoRIF Predicted zscore
Set type: genes predicted for the term from their co-expression with genes already linked to it

Genes (200):
T04C9.1, cnt-2, csk-1, jac-1, pcf-11, akap-1, ZK688.5, pis-1, trpp-9, C32D5.10, cpt-1, cam-1, kin-4, tmem-131, par-1, spk-1, R04E5.8, attf-3, lin-23, tbc-13, ret-1, pdzd-8, Y39G10AR.11, clr-1, depd-5,
frm-7, lst-6, zoo-1, rig-4, phkb-1, sdc-3, let-526, mrp-4, Y71G10AR.4, gei-17, pqn-20, snx-13, npp-14, K10C3.4, F54C8.6, cip-2A, vps-50, sup-37, T28B11.1, pqn-41, pac-1, pqn-87, mel-11, fnip-2, F41H10.3,
rskn-1, dgk-4, inpp-4B, sma-9, dip-2, nurf-1, gldi-3, reps-1, F26F12.3, Y54G2A.26, skn-1, src-1, sax-2, plx-1, nhr-66, par-4, ced-5, wdfy-3, mrck-1, unc-26, unc-40, ssl-1, npp-7, hda-4, pod-1,
hmp-2, hecd-1, F28C1.3, daf-2, dpy-21, K09F5.6, mtm-3, cnk-1, magi-1, fmil-1, par-3, sam-10, rbc-1, rpm-1, Y50D7A.8, pkc-1, phkg-1, scpr-1, nte-1, snf-6, daf-1, atg-9, dhhc-8, vab-1, unc-16,
rbc-2, chd-7, Y71F9B.6, ama-1, mnk-1, chc-1, zfp-1, rpi-2, miz-1, unc-71, daf-4, maco-1, gei-8, ikke-1, itsn-1, W04A8.6, unc-70, wnk-1, taf-6.2, hpo-11, M03C11.3, T24B8.7, pipp-4P, tsct-2, cls-3,
Y79H2A.3, sqv-5, B0511.12, nhr-274, cyld-1, let-765, sel-5, rabx-5, M02E1.1, atf-7, lat-1, efn-4, snrp-200, pde-2, sel-8, bltp-2, spc-1, lrp-2, hrpu-1, sax-7, M106.2, F07C6.4, mig-38, tbc-14, ten-1,
cmtr-1, Y71G12B.13, vps-15, daf-19, unc-73, tol-1, sur-2, lin-36, hmr-1, fzr-1, egl-4, nhl-2, sup-17, tbc-9, znf-236, afd-1, nlr-1, unc-34, toe-4, Y43F8C.3, rbm-26, arid-1, tftc-1, mask-1, mbk-2,
larp-1, gld-4, lin-59, C01F1.6, hex-3, ced-1, Y17G7B.21, let-711, tub-2, rin-1, cbp-1, M01B12.4, unc-33, egl-27, ptc-1, mtm-10, ttc-17, gex-3, fhip-1, set-16, gck-4, bris-1, F56C9.10, rga-9, ptp-3

Gene set: positive regulation of cell growth (GO:0030307)
